Organism: Homo sapiens
Source: DoRothEA, low-confidence levels D and E
Confidence scale: A (highest, curated) to E (lowest, predicted from motifs or co-expression)

Confidence E, positive mode of regulation (364):
AAR2, ABCA3, ABCD1, ABHD15, ADCK2, ADCY9, ADD1, ADO, ADPRH, ALKBH4, AMER1, AMIGO1, ANKRD52, AP3S2, AP5B1, APC2, ARHGAP35, ARHGEF11, ARHGEF18, ARID1A, ARMC7, ARNT2, ASB1, ATP13A2, ATXN7L3,
B3GNT9, B4GAT1, BAHD1, BAZ1B, BCDIN3D, BCL9, BLOC1S3, BOLA1, BRD3, BRD3OS, BRF2, BTBD2, C11orf68, C1orf216, C22orf23, C22orf46P, C6orf47, C6orf89, CBX6, CCDC121, CCDC127, CCDC51, CCDC71, CCDC87, CCDC97,
CCNH, CENPBD1P, CHAMP1, CHD8, CHST10, CHST14, CHTF8, CLP1, CNP, CNPPD1, COG8, CPT2, CREBBP, CRKL, CTDSP1, CTDSP2, CTNNBL1, CTR9, CYB561A3, CYB561D1, DCTN1, DDX28, DGCR2, DIS3L, DNASE2,
DOK1, DOLK, DPF2, DSTYK, EIF4A1, ELP3, EPHB4, ERCC4, ESS2, EXTL3, FADD, FAM168A, FAM32A, FAM50B, FANCF, FECH, FIZ1, FLOT2, FRAT1, GCC1, GID4, GNA11, GNPDA1, GRB2, GSPT2,
HCFC1, HEATR6, HERC2, HIF1AN, HILPDA, HIRIP3, HOMEZ, HPS1, HPS6, HSPA1L, INTS5, IP6K1, IPMK, IPO13, IQCE, IRF2BP1, IRF2BPL, JADE2, JMJD4, JRK, KBTBD4, KBTBD6, KBTBD7, KCTD11, KCTD2,
KCTD21, KEAP1, KIAA2013, KIFBP, KLHL22, KTI12, LCMT2, LENG1, LILRA2, LLGL1, LRP10, LRP5, LRRC14, LRRC47, LSM14B, MAD2L1BP, MAGEE1, MAGEF1, MAN2B1, MAP1S, MAP3K3, MAZ, MBLAC2, MED18, MED22,
MEGF8, METTL13, MGAT4B, MIEF1, MLYCD, MOB3A, MOCS3, MR1, MRM1, MRM2, MSANTD4, MSL2, MTCL2, MTNAP1, MUL1, MVB12B, NACC2, NAGPA, NAIF1, NATD1, NCDN, NCOA5, NDST1, NFAM1, NHLRC1,
NHSL3, NLRX1, NMT1, NOA1, NRBP1, NSD1, NSMCE3, NUP62, P2RY13, PARS2, PATZ1, PDCD5, PEX12, PHAF1, PHAX, PIGBOS1, PIGC, PIP4K2B, POFUT1, POLDIP3, POMGNT2, PPP1R3D, PRDM11, PRMT6, PRR12,
PSKH1, PTAFR, PTPA, PTPRJ, PTPRU, PYGO2, QNG1, R3HCC1, RAB11FIP5, RANBP3, RAPGEF1, RBM15B, RETREG2, RGP1, RHOF, RIC8A, RIOX1, RNF20, RNF216, RNF220, RNF26, RNPEPL1, RPAP1, RPL17, RPP25,
RPP25L, RPRD2, RPTOR, RPUSD2, RRAGA, RTL10, RTL6, RXRA, SALL2, SAP30L, SCAMP2, SCAMP4, SCAP, SEPHS2, SETD1A, SH3BP5L, SIGLEC9, SIX5, SLC12A9, SLC61A1, SLC7A6OS, SMCR8, SMG8, SNAPC2, SNX17,
SPATA2, SPECC1L, SPHK2, SRCAP, ST3GAL2, STIM1, STOML1, SUFU, SYDE1, SZRD1, TADA2B, TADA3, TAF1D, TBC1D13, TBC1D14, TBCC, TECPR2, TEX261, THAP1, THAP11, THAP8, TIGD5, TIPE2, TIRAP, TMEM109,
TMEM127, TMEM129, TMEM186, TMEM203, TMEM250, TMEM41B, TNRC18, TRIM32, TRIM65, TRIM8, TSPYL5, TSSK6, UBE2I, UBL4A, UBOX5, UBQLN2, UBTF, UNC119B, URGCP, USB1, USP19, USP22, USP27X, VANGL1, VPS11,
VPS18, VPS33A, WASF2, WDCP, WDR53, WDTC1, WIZ, ZBED1, ZBED10P, ZBTB3, ZBTB45, ZBTB47, ZBTB7A, ZBTB7B, ZC3H10, ZC3H13, ZC3H4, ZC3H7B, ZCCHC3, ZDHHC24, ZFP41, ZFP64, ZFYVE9, ZKSCAN2, ZKSCAN5,
ZMIZ1, ZNF142, ZNF174, ZNF2, ZNF213, ZNF362, ZNF384, ZNF408, ZNF416, ZNF425, ZNF469, ZNF48, ZNF500, ZNF503, ZNF526, ZNF574, ZNF623, ZNF646, ZNF671, ZNF687, ZNF689, ZNF691, ZNF696, ZNF71, ZNF74,
ZNF740, ZNF746, ZNF747, ZNF764, ZNF768, ZNF777, ZNF786, ZNF835, ZNF879, ZNHIT2, ZSCAN2, ZSWIM1, ZSWIM3, ZSWIM9

Transcription factor: ZNF319 (zinc finger protein 319)
